Organism: Mus musculus
Source: TFLink, small-scale evidence

Targets (16):
- Abcb1b (ATP-binding cassette, sub-family B member 1B): chromatin immunoprecipitation assay, inferred by curator [GTRD, TRED]; PMID 27924024, 17202159
- Adam8 (a disintegrin and metallopeptidase domain 8): chromatin immunoprecipitation assay, inferred by curator [GTRD, TRRUST]; PMID 29087512, 27924024, 18287572
- Bcl2l1 (BCL2-like 1): chromatin immunoprecipitation assay, inferred by curator [GTRD, TRRUST]; PMID 14679196, 29087512, 27924024
- Cops2 (COP9 signalosome subunit 2): chromatin immunoprecipitation assay, inferred by curator [GTRD, TRRUST]; PMID 16973758, 29087512, 27924024
- Csn2 (casein beta): chromatin immunoprecipitation assay, inferred by curator [GTRD, TRRUST]; PMID 16973758, 29087512, 27924024
- Cyp19a1 (cytochrome P450, family 19, subfamily a, polypeptide 1): chromatin immunoprecipitation assay, inferred by curator [GTRD, TRRUST]; PMID 21628418, 29087512, 27924024
- Esr1 (estrogen receptor 1 (alpha)): chromatin immunoprecipitation assay, inferred by curator [GTRD, TRRUST]; PMID 27924024, 29087512, 16982776
- Fam89b (family with sequence similarity 89, member B): chromatin immunoprecipitation assay, inferred by curator [GTRD, TRRUST]; PMID 12554659, 7797076, 29087512, 27924024
- Fshb (follicle stimulating hormone beta): inferred by curator [TRRUST]; PMID 29087512, 22294749
- H19 (H19, imprinted maternally expressed transcript): inferred by curator [TRRUST]; PMID 29087512, 10442637
- Id4 (inhibitor of DNA binding 4): chromatin immunoprecipitation assay, inferred by curator [GTRD, TRRUST]; PMID 18687774, 29087512, 27924024
- Ihh (Indian hedgehog): inferred by curator [TRRUST]; PMID 22155565, 29087512
- Klf5 (Kruppel-like transcription factor 5): chromatin immunoprecipitation assay, inferred by curator [GTRD, TRRUST]; PMID 21566082, 29087512, 27924024
- Nfkbia (nuclear factor of kappa light polypeptide gene enhancer in B cells inhibitor, alpha): chromatin immunoprecipitation assay, inferred by curator [GTRD, TRRUST]; PMID 29087512, 27924024, 12361720
- Ptger2 (prostaglandin E receptor 2 (subtype EP2)): chromatin immunoprecipitation assay, inferred by curator [GTRD, TRRUST]; PMID 12940822, 29087512, 27924024
- Trp63 (transformation related protein 63): inferred by curator [TRRUST]; PMID 29087512, 24692510

Transcription factor: Pgr (progesterone receptor)
